Organism: Arabidopsis thaliana
Source: Gene Ontology annotations
Aspect: biological process
Evidence codes: IBA biological aspect of ancestor; IC inferred by curator; IDA direct assay; IEA electronic annotation; IMP mutant phenotype

Genes annotated directly (8):
- CAX11 (cation exchanger 11): acts upstream of or within, IDA PMID:21945443
- CIPK16 (CBL-interacting protein kinase 16): acts upstream of or within, IMP PMID:22897323
- GLR1.1 (glutamate receptor 1.1): involved in, IDA PMID:18625242
- HKT1 (high-affinity K+ transporter 1): acts upstream of or within, IDA PMID:10759522; IMP PMID:15486089; IMP PMID:16359386
- NHD1: involved in, IDA PMID:24617758; IEA; IBA
- NHD2 (Na+/H+ antiporter 2): involved in, IEA; IBA
- NHX1 (Na+/H+ exchanger 1): acts upstream of or within, IC PMID:11500563 | involved in, IEA
- SOS1: acts upstream of or within, IMP PMID:11874577

Genes annotated directly: involved in, IEA (5):
NHX4, NHX3, NHX6, NHX5, NHX2

Further genes annotated to more specific terms (3):
- AT1G53210
- CAX9 (cation exchanger 9)
- NHX8 (Na+/H+ exchanger 8)

GO term: sodium ion transport
The directed movement of sodium ions (Na+) into, out of or within a cell, or between cells, by means of some agent such as a transporter or pore.
Identifier: GO:0006814
Synonyms: sodium transport
Parent terms: is a metal ion transport
Child terms with annotated genes: sodium ion transmembrane transport (13)
